Compounds and their targets, Probes & Drugs
Organism: Homo sapiens
Each line gives the genes, then the name.

NPY5R (biochemical pActivity 9.27) -> FR-230481
NPY5R (cellular pActivity 4.1); NPY1R (biochemical pActivity 8.34; cellular pActivity 8.0) -> BIBP3226
NPY5R (cellular pActivity 7.27) -> PD180141
NPY5R (cellular pActivity 7.46) -> PD242024
NPY5R (cellular pActivity 7.76); NPY1R (cellular pActivity 6.36); NPY4R (agonist; biochemical pActivity 10.64; cellular pActivity 9.16) -> PANCREATIC POLYPEPTIDE
NPY5R (cellular pActivity 7.89) -> PD241385
NPY5R (cellular pActivity 8.46) -> PD163234
NPY5R (cellular pActivity 8.48) -> FR-235208
NPY5R (cellular pActivity 8.74) -> CHEMBL257940
NPY5R (cellular pActivity 9.64) -> FR-236478
NQO1 (biochemical pActivity 4.1); NQO2 (biochemical pActivity 4.82); ALOX5 (biochemical pActivity 5.26; cellular pActivity 5.26) -> NSC-381864
NQO1 (biochemical pActivity 4.26) -> PD011400
NQO1 (biochemical pActivity 4.35); TOP2B (modulator); TOP2A (modulator) -> PYRAZOLOACRIDINE
NQO1 (biochemical pActivity 4.7) -> PD218759
NQO1 (biochemical pActivity 4.76) -> NSC-316158
NQO1 (biochemical pActivity 4.9) -> PD011850
NQO1 (biochemical pActivity 5.0) -> NSC-106547
NQO1 (biochemical pActivity 5.0) -> NSC-65069
NQO1 (biochemical pActivity 5.11) -> PD231183
NQO1 (biochemical pActivity 5.12) -> NSC-73410
NQO1 (biochemical pActivity 5.19) -> PD182037
NQO1 (biochemical pActivity 5.28) -> PD185228
NQO1 (biochemical pActivity 5.28); ADORA3 (biochemical pActivity 4.76) -> ethyl biscoumacetate
NQO1 (biochemical pActivity 5.46) -> NSC-2113
NQO1 (biochemical pActivity 5.52) -> NSC-339580
NQO1 (biochemical pActivity 5.52); NQO2 (biochemical pActivity 5.41) -> NSC-106080
NQO1 (biochemical pActivity 5.7) -> NSC-339583
NQO1 (biochemical pActivity 5.7) -> NSC-354279
NQO1 (biochemical pActivity 5.96); NQO2 (biochemical pActivity 5.22) -> NSC-99528
NQO1 (biochemical pActivity 6.04) -> LM-021
NQO1 (biochemical pActivity 6.16); MITF (cellular pActivity 5.33) -> NSC-645827
NQO1 (biochemical pActivity 6.17) -> PD181265
NQO1 (biochemical pActivity 6.41) -> NSC-621351
NQO1 (biochemical pActivity 6.65) -> PD180853
NQO1 (biochemical pActivity 6.72) -> PD182194
NQO1 (biochemical pActivity 6.76) -> PD181264
NQO1 (biochemical pActivity 6.8) -> PD181267
NQO1 (biochemical pActivity 6.84) -> PD182195
NQO1 (biochemical pActivity 7.08) -> PD180356
NQO1 (biochemical pActivity 7.98) -> PD128232
